ribosomal small subunit export from nucleus (GO:0000056)
Homo sapiens, miEAA, GO Annotations indirect mature

microRNAs (144):
- hsa-miR-100-5p
- hsa-miR-106a-5p
- hsa-miR-106b-5p
- hsa-miR-1229-3p
- hsa-miR-1236-3p
- hsa-miR-124-3p
- hsa-miR-1245b-3p
- hsa-miR-1250-3p
- hsa-miR-1250-5p
- hsa-miR-125a-5p
- hsa-miR-125b-5p
- hsa-miR-1260b
- hsa-miR-130a-3p
- hsa-miR-130b-3p
- hsa-miR-134-5p
- hsa-miR-144-3p
- hsa-miR-1468-3p
- hsa-miR-149-5p
- hsa-miR-153-5p
- hsa-miR-155-5p
- hsa-miR-15b-5p
- hsa-miR-16-1-3p
- hsa-miR-16-5p
- hsa-miR-17-3p
- hsa-miR-17-5p
- hsa-miR-181a-5p
- hsa-miR-181b-5p
- hsa-miR-181c-5p
- hsa-miR-181d-5p
- hsa-miR-182-5p
- hsa-miR-186-5p
- hsa-miR-18a-3p
- hsa-miR-192-5p
- hsa-miR-193b-3p
- hsa-miR-197-3p
- hsa-miR-19a-3p
- hsa-miR-19b-3p
- hsa-miR-203a-3p
- hsa-miR-205-5p
- hsa-miR-2054
- hsa-miR-20a-5p
- hsa-miR-20b-5p
- hsa-miR-2115-3p
- hsa-miR-22-5p
- hsa-miR-224-5p
- hsa-miR-23b-3p
- hsa-miR-25-3p
- hsa-miR-296-3p
- hsa-miR-29a-3p
- hsa-miR-301a-3p
- hsa-miR-301b-3p
- hsa-miR-302c-5p
- hsa-miR-30a-5p
- hsa-miR-30b-5p
- hsa-miR-30c-5p
- hsa-miR-30d-5p
- hsa-miR-30e-5p
- hsa-miR-31-3p
- hsa-miR-31-5p
- hsa-miR-3118
- hsa-miR-3120-3p
- hsa-miR-3121-3p
- hsa-miR-3148
- hsa-miR-3164
- hsa-miR-3173-3p
- hsa-miR-3190-3p
- hsa-miR-320a-3p
- hsa-miR-324-5p
- hsa-miR-339-5p
- hsa-miR-3529-3p
- hsa-miR-3613-3p
- hsa-miR-3666
- hsa-miR-3671
- hsa-miR-382-5p
- hsa-miR-421
- hsa-miR-4282
- hsa-miR-4295
- hsa-miR-4428
- hsa-miR-4450
- hsa-miR-4453
- hsa-miR-4468
- hsa-miR-4484
- hsa-miR-4491
- hsa-miR-4495
- hsa-miR-451b
- hsa-miR-4521
- hsa-miR-4538
- hsa-miR-454-3p
- hsa-miR-4657
- hsa-miR-4671-5p
- hsa-miR-4696
- hsa-miR-4709-5p
- hsa-miR-4760-3p
- hsa-miR-483-3p
- hsa-miR-484
- hsa-miR-485-5p
- hsa-miR-500a-3p
- hsa-miR-505-3p
- hsa-miR-5186
- hsa-miR-5197-3p
- hsa-miR-519a-3p
- hsa-miR-519b-3p
- hsa-miR-519c-3p
- hsa-miR-519d-3p
- hsa-miR-520d-5p
- hsa-miR-524-5p
- hsa-miR-526b-3p
- hsa-miR-548aj-5p
- hsa-miR-548aw
- hsa-miR-548az-5p
- hsa-miR-548f-5p
- hsa-miR-548g-5p
- hsa-miR-548t-5p
- hsa-miR-548x-5p
- hsa-miR-552-5p
- hsa-miR-5683
- hsa-miR-5696
- hsa-miR-577
- hsa-miR-579-3p
- hsa-miR-586
- hsa-miR-598-3p
- hsa-miR-607
- hsa-miR-6124
- hsa-miR-615-3p
- hsa-miR-625-5p
- hsa-miR-646
- hsa-miR-664a-3p
- hsa-miR-664b-3p
- hsa-miR-6715b-3p
- hsa-miR-6794-3p
- hsa-miR-6809-5p
- hsa-miR-6820-3p
- hsa-miR-6833-5p
- hsa-miR-6888-5p
- hsa-miR-6891-5p
- hsa-miR-744-5p
- hsa-miR-8053
- hsa-miR-8087
- hsa-miR-92a-3p
- hsa-miR-92b-3p
- hsa-miR-93-3p
- hsa-miR-93-5p
- hsa-miR-944
- hsa-miR-99a-5p
